spermatogenic failure 37
Xenopus laevis, Alliance of Genome Resources disease annotations

A spermatogenic failure characterized by multiple morphologic abnormalities of the flagella, asthenoteratozoospermia, and infertility that has material basis in homozygous or compound heterozygous mutation in the TTC21A gene on chromosome 3p22.2.

Identifier: DOID:0111927
Synonyms: SPGF37
Parent terms: is a autosomal recessive disease; is a spermatogenic failure
Evidence codes: IEA electronic annotation

Associated genes (1):
- ttc21a.L (tetratricopeptide repeat domain 21A L homeolog): implicated via orthology, IEA based on TTC21A (Hsa)
